AAR2
Homo sapiens, Harmonizome dataset Hub Proteins Protein-Protein Interactions

AAR2 splicing factor homolog (S. cerevisiae). This gene encodes the homolog of the yeast A1-alpha2 repressin protein that is involved in mRNA splicing. Alternately spliced transcript variants have been found for this gene. [provided by RefSeq, Dec 2012] (NCBI Entrez Gene Database, 25980)

Link: http://www.ncbi.nlm.nih.gov/gene/25980
Set type: hub protein
Association: protein-hub protein associations from aggregated protein-protein interaction data
Measurement: association by data aggregation

Genes (88):
- ABCC10 (ATP binding cassette subfamily C member 10)
- APPBP2 (amyloid beta precursor protein binding protein 2)
- ASCL3 (achaete-scute family bHLH transcription factor 3)
- BCAS2 (BCAS2 pre-mRNA processing factor)
- BUD31 (BUD31 spliceosome associated protein)
- CCT2 (chaperonin containing TCP1 subunit 2)
- CD1A (CD1a molecule)
- CD2BP2 (CD2 cytoplasmic tail binding protein 2)
- CD40LG (CD40 ligand)
- CDC40 (cell division cycle 40)
- CDC5L (cell division cycle 5 like)
- CRNKL1 (crooked neck pre-mRNA splicing factor 1)
- CWC22 (CWC22 spliceosome associated protein)
- DHX15 (DEAH-box helicase 15)
- DHX16 (DEAH-box helicase 16)
- DHX8 (DEAH-box helicase 8)
- DKC1 (dyskerin pseudouridine synthase 1)
- DNAJB4 (DnaJ heat shock protein family (Hsp40) member B4)
- ECM2 (extracellular matrix protein 2)
- EFTUD2 (elongation factor Tu GTP binding domain containing 2)
- EIF2AK4 (eukaryotic translation initiation factor 2 alpha kinase 4)
- IL2RG (interleukin 2 receptor subunit gamma)
- ISY1 (ISY1 spliceosome associated protein)
- LSM1 (LSM1 homolog, mRNA degradation associated)
- LSM2 (LSM2 homolog, U6 small nuclear RNA and mRNA degradation associated)
- LSM4 (LSM4 homolog, U6 small nuclear RNA and mRNA degradation associated)
- LSM5 (LSM5 homolog, U6 small nuclear RNA and mRNA degradation associated)
- LSM6 (LSM6 homolog, U6 small nuclear RNA and mRNA degradation associated)
- LSM7 (LSM7 homolog, U6 small nuclear RNA and mRNA degradation associated)
- LUC7L (LUC7 like)
- MORF4 (mortality factor 4 (pseudogene))
- MRPL10 (mitochondrial ribosomal protein L10)
- MSL1 (MSL complex subunit 1)
- MTREX (Mtr4 exosome RNA helicase)
- NAP1L3 (nucleosome assembly protein 1 like 3)
- NCBP1 (nuclear cap binding protein subunit 1)
- NCBP2 (nuclear cap binding protein subunit 2)
- NHP2 (NHP2 ribonucleoprotein)
- NRDC (nardilysin convertase)
- NRP1 (neuropilin 1)
- NSMCE3 (NSE3 component of SMC5/6 complex)
- NTSR2 (neurotensin receptor 2)
- PAN2 (poly(A) specific ribonuclease subunit PAN2)
- PLRG1 (pleiotropic regulator 1)
- PRP4K (pre-mRNA processing factor kinase PRP4K)
- PRPF19 (pre-mRNA processing factor 19)
- PRPF3 (pre-mRNA processing factor 3)
- PRPF31 (pre-mRNA processing factor 31)
- PRPF38A (pre-mRNA processing factor 38A)
- PRPF40A (pre-mRNA processing factor 40A)
- PRPF6 (pre-mRNA processing factor 6)
- PRPF8 (pre-mRNA processing factor 8)
- PUS7 (pseudouridine synthase 7)
- RBM22 (RNA binding motif protein 22)
- RBM25 (RNA binding motif protein 25)
- RO60 (Ro60, Y RNA binding protein)
- RPS17P2 (ribosomal protein S17 pseudogene 2)
- RPS20 (ribosomal protein S20)
- RRP12 (ribosomal RNA processing 12 homolog)
- SART1 (spliceosome associated factor 1, recruiter of U4/U6.U5 tri-snRNP)
- SEH1L (SEH1 like nucleoporin)
- SF3A1 (splicing factor 3a subunit 1)
- SF3A2 (splicing factor 3a subunit 2)
- SF3A3 (splicing factor 3a subunit 3)
- SF3B1 (splicing factor 3b subunit 1)
- SF3B2 (splicing factor 3b subunit 2)
- SF3B3 (splicing factor 3b subunit 3)
- SF3B4 (splicing factor 3b subunit 4)
- SFTPA2 (surfactant protein A2)
- SNRNP200 (small nuclear ribonucleoprotein U5 subunit 200)
- SNRNP70 (small nuclear ribonucleoprotein U1 subunit 70)
- SNRPA (small nuclear ribonucleoprotein polypeptide A)
- SNRPA1 (small nuclear ribonucleoprotein polypeptide A')
- SNRPC (small nuclear ribonucleoprotein polypeptide C)
- SNRPD1 (small nuclear ribonucleoprotein D1 polypeptide)
- SNRPD2 (small nuclear ribonucleoprotein D2 polypeptide)
- SNRPD3 (small nuclear ribonucleoprotein D3 polypeptide)
- SNW1 (SNW domain containing 1)
- SPSB1 (splA/ryanodine receptor domain and SOCS box containing 1)
- STK3 (serine/threonine kinase 3)
- TFIP11 (tuftelin interacting protein 11)
- TRIM21 (tripartite motif containing 21)
- TRIM24 (tripartite motif containing 24)
- TRIP4 (thyroid hormone receptor interactor 4)
- TXNL4A (thioredoxin like 4A)
- VTA1 (vesicle trafficking 1)
- XAB2 (XPA binding protein 2)
- ZMAT2 (zinc finger matrin-type 2)
